# plasma membrane (part 2 of 3)

Organism: Escherichia coli K-12
Source: Gene Ontology annotations
Aspect: cellular component
Evidence codes: EXP inferred from experiment; HDA high-throughput direct assay; IBA biological aspect of ancestor; IDA direct assay; IEA electronic annotation; IEP expression pattern; IMP mutant phenotype; ISM sequence model; ISO sequence orthology; ISS sequence or structural similarity; NAS non-traceable author statement; RCA reviewed computational analysis; TAS traceable author statement

The membrane surrounding a cell that separates the cell from its external environment. It consists of a phospholipid bilayer and associated proteins.

Genes annotated directly, continued:
- kefC: is active in, IBA | located in, IDA PMID:15919996; EXP PMID:19523906; IEA
- kgtP: is active in, IBA | located in, IDA PMID:15919996; IDA PMID:17309111; IEA
- kup: is active in, IBA | located in, IDA PMID:15919996; IEA; ISM PMID:8226635
- lacY: is active in, IBA | located in, IDA PMID:15919996; EXP PMID:2164211; EXP PMID:7000781; IDA PMID:7028742; 1 more
- lapA: located in, IDA PMID:15919996; IDA PMID:17309111; EXP PMID:24722986; IEA
- lapB: located in, IDA PMID:24187084; EXP PMID:24722986; IEA
- lapC (lipopolysaccharide signal transducer LapC): is active in, IBA | located in, IDA PMID:15919996; IDA PMID:17309111; ISS; IEA
- ldrA: located in, IDA PMID:24513967; IEA; RCA PMID:27510400
- ldrB (small toxic polypeptide LdrB): located in, ISS; IEA; RCA PMID:27510400
- ldrD: located in, IEA; RCA PMID:27510400
- ldtD (L,D-transpeptidase LdtD): located in, RCA PMID:27510400
- lepA: located in, IDA PMID:21300907; IDA PMID:2999765; IEA
- lepB: is active in, IBA | located in, IDA PMID:10891078; IDA PMID:15919996; IDA PMID:17309111; IDA PMID:343108; 2 more
- letA: is active in, IBA | located in, IDA PMID:15919996; IDA PMID:27795327; IEA
- letB: is active in, IBA | located in, IDA PMID:27795327; EXP PMID:28819315; IEA
- leuE: is active in, IBA | located in, IDA PMID:15919996; IEA
- lgoT (galactonate:H(+) symporter): located in, IDA PMID:15919996; IEA
- lgt (phosphatidylglycerol--prolipoprotein diacylglyceryl transferase): is active in, IBA | located in, IDA PMID:15919996; IDA PMID:22287519; IDA PMID:2644208; EXP PMID:26729647; 1 more
- lhgD: is active in, IBA | located in, IDA PMID:17309111; EXP PMID:30498244; IEA
- livH: is active in, IBA | located in, IDA PMID:15919996; IEA; ISM PMID:3009409
- livM: is active in, IBA | located in, IDA PMID:15919996; IEA; ISM PMID:2195019
- lldD (L-lactate dehydrogenase): is active in, IBA | located in, IDA PMID:342518; IEA
- lldP: is active in, IBA | located in, IDA PMID:15919996; IEA; RCA PMID:8407843
- lnt (apolipoprotein N-acyltransferase): is active in, IBA | located in, IDA PMID:15513925; IDA PMID:15919996; IDA PMID:17309111; IDA PMID:2032623; 3 more
- lolC: located in, IDA PMID:15919996; IDA PMID:17309111; IDA PMID:19809197; IEA
- lolD: is active in, IBA | located in, IDA PMID:10783239; IDA PMID:17309111; IEA | part of, IDA PMID:10783239
- lolE: located in, IDA PMID:15919996; IDA PMID:17309111; IEA; ISM PMID:10783239
- lplT: is active in, IBA | located in, IDA PMID:15919996; IEA; ISM PMID:15661733
- lptB (lipopolysaccharide transport system ATP binding protein LptB): is active in, IBA | located in, IDA PMID:16079137; IEA
- lptC: is active in, IBA | located in, IDA PMID:17309111; IDA PMID:20720015; IEA
- lptF: located in, IDA PMID:15919996; IDA PMID:17309111; IEA
- lptG: located in, IDA PMID:15919996; IDA PMID:17309111; IEA
- lpxK: is active in, IBA | located in, IDA PMID:9268317
- lpxL: located in, IDA PMID:17309111; EXP PMID:1846149; EXP PMID:18656959; EXP PMID:8662613; 1 more
- lpxM: located in, EXP PMID:9099672; IEA; RCA PMID:27510400
- lpxP: located in, IEA; RCA PMID:27510400
- lpxT: located in, IDA PMID:15919996; IDA PMID:17309111; EXP PMID:17660416; IEA
- lspA: is active in, IBA | located in, IDA PMID:15919996; IDA PMID:1894646; EXP PMID:6368552; IEA; 1 more
- lsrC: is active in, IBA | located in, IDA PMID:15919996; IEA
- lsrD (Autoinducer-2 ABC transporter membrane subunit LsrD): is active in, IBA | located in, IDA PMID:15919996; IEA
- lysO: is active in, IBA | located in, IDA PMID:15919996; IEA; ISM PMID:25845847
- lysP: located in, IDA PMID:15919996; IDA PMID:17309111; IDA PMID:7551055; IEA; 1 more
- macA: located in, EXP PMID:11544226; IDA PMID:15911532; EXP PMID:17214741; IEA
- macB: is active in, IBA | located in, EXP PMID:11544226; IDA PMID:12832048; IDA PMID:15919996; EXP PMID:17214741; 2 more
- malF: located in, IDA PMID:15919996; EXP PMID:18456666; IDA PMID:3317413; IDA PMID:6088520; 4 more
- malG: is active in, IBA | located in, IDA PMID:15919996; EXP PMID:18456666; IDA PMID:8437518; IEA; 1 more
- malK: located in, EXP PMID:18456666; IEA
- malX: is active in, IBA | located in, IDA PMID:15919996; IEA; RCA PMID:1856179
- manX: located in, IDA PMID:2999119; IEA
- manY: is active in, IBA | located in, IDA PMID:15919996; IDA PMID:2951378; EXP PMID:31209249; EXP PMID:8774730; 1 more
- manZ: is active in, IBA | located in, IDA PMID:15919996; IDA PMID:17309111; IDA PMID:2999119; EXP PMID:31209249; 2 more
- mdfA: is active in, IBA | located in, IDA PMID:12029048; IDA PMID:15919996; IEA; ISM PMID:8655497
- mdlA: located in, IDA PMID:15919996; IEA
- mdlB (ABC transporter family protein MdlB): located in, IDA PMID:15919996; IEA
- mdtB: is active in, IBA | located in, IDA PMID:15919996; IDA PMID:20038594; IEA; ISM PMID:12107133
- mdtC: is active in, IBA | located in, IDA PMID:15919996; IDA PMID:20038594; IEA; ISM PMID:12107133
- mdtD: is active in, IBA | located in, IDA PMID:15919996; IEA
- mdtE: is active in, IBA | located in, IDA PMID:15911532; IDA PMID:16079137; IDA PMID:17309111; IEA
- mdtF: is active in, IBA | located in, IDA PMID:15919996; IDA PMID:16079137; IDA PMID:17309111; IEA
- mdtG: located in, IEA; ISM PMID:8987357
- mdtH: is active in, IBA | located in, IDA PMID:15919996; IEA
- mdtI: is active in, IBA | located in, IEA; ISM PMID:11574548; ISM PMID:11867724; ISM PMID:15919996; 1 more
- mdtJ: is active in, IBA | located in, IDA PMID:15919996; IEA; ISM PMID:11574548; ISM PMID:18039771
- mdtK: located in, IDA PMID:15919996; IEA; ISM PMID:9987140
- mdtL: is active in, IBA | located in, IDA PMID:15919996; IEA; ISM PMID:8987357
- mdtM: is active in, IBA | located in, IDA PMID:15919996; EXP PMID:23701827; EXP PMID:27025617; IEA; 1 more
- mdtO: is active in, IBA | located in, IDA PMID:15919996; IEA
- melB: is active in, IBA | located in, IDA PMID:15919996; EXP PMID:1730719; IDA PMID:2185831; EXP PMID:7703254; 2 more
- menA: is active in, IBA | located in, IDA PMID:15919996; IEA
- mepM (peptidoglycan endopeptidase MepM): located in, IEA; RCA PMID:19525345
- metI (L-methionine/D-methionine ABC transporter membrane subunit): is active in, IBA | located in, IDA PMID:15919996; IDA PMID:17309111; IEA; ISM PMID:18621668
- mglA: is active in, IBA | located in, IDA PMID:6294056; IEA
- mglC: is active in, IBA | located in, IDA PMID:15919996; IEA
- mgrB: located in, IDA PMID:20041203; IDA PMID:22267510; IEA
- mgtA: is active in, IBA | located in, EXP PMID:15919996; IDA PMID:17309111; IEA
- mgtS: located in, IDA PMID:21778229; IEA; RCA PMID:27510400
- mhpT (3-hydroxyphenylpropionate/3-hydroxycinnamate:H(+) symporter): located in, IDA PMID:15919996; EXP PMID:23934492; IEA; RCA PMID:9098055
- minD: located in, IDA PMID:10633093; IMP PMID:12424340; IDA PMID:1836760; IEA
- minE: is active in, IBA | located in, IDA PMID:20025670
- mlaD: is active in, IBA | located in, IDA PMID:19383799; IDA PMID:33199922; IEA
- mlaE (intermembrane phospholipid transport system, integral membrane subunit MlaE): is active in, IBA | located in, IDA PMID:17309111; IDA PMID:33199922; IEA; ISM PMID:15919996
- mltG: located in, IDA PMID:26507882; EXP PMID:33278861; IEA; ISM PMID:26507882
- mmuP (S-methyl-L-methionine transporter): located in, IDA PMID:15919996; IEA
- mngA: is active in, IBA | located in, IDA PMID:14645248; IDA PMID:15919996; IEA; ISM PMID:9063979
- mnmE (5-carboxymethylaminomethyluridine-tRNA synthase GTPase subunit): located in, IDA PMID:10601028
- mntH: is active in, IBA | located in, IDA PMID:14607838; IDA PMID:15919996; IEA
- mntP: is active in, IBA | located in, IDA PMID:15919996; IEA; ISM PMID:29440394
- modB: is active in, IBA | located in, IDA PMID:15919996; IEA; ISM PMID:7665460; ISM PMID:8564363
- mokC: located in, ISS; IEA; RCA PMID:27510400
- motA: located in, IDA PMID:17309111; IDA PMID:2828314; IDA PMID:334749; IEA; 1 more
- motB: located in, IDA PMID:2193926; IDA PMID:334749; IEA; ISM PMID:3007435
- mrcA: located in, NAS PMID:31915748; EXP PMID:7006606; IEA
- mrdA: is active in, IBA | located in, IDA PMID:1103132; EXP PMID:3009484; NAS PMID:31915748; IDA PMID:37620344; 2 more
- mrdB: is active in, IBA | located in, IDA PMID:15919996; NAS PMID:31915748; IDA PMID:6348029; IEA
- mreB: is active in, IBA | located in, IDA PMID:15612918; NAS PMID:31915748
- mreC: is active in, IBA | located in, IDA PMID:15612918; IDA PMID:17309111; NAS PMID:31915748; IEA; 1 more
- mreD: is active in, IBA | located in, IDA PMID:15612918; IDA PMID:15919996; NAS PMID:31915748; IEA; 1 more
- msbA: located in, EXP PMID:12119303; IDA PMID:15911532; IDA PMID:15919996; IDA PMID:17309111; 3 more
- mscK: is active in, IBA | located in, IDA PMID:17309111; IEA; ISM PMID:11985727; ISM PMID:15919996
- mscL: is active in, IBA | located in, IDA PMID:15919996; IDA PMID:17309111; EXP PMID:23416054; EXP PMID:7511799; 3 more
- mscM (miniconductance mechanosensitive channel MscM): is active in, IBA | located in, IEA; RCA PMID:12626684
- mscS: located in, EXP PMID:10202137; IDA PMID:12551944; EXP PMID:23012406; EXP PMID:23074248; 3 more
- msrQ: is active in, IBA | located in, IDA PMID:15919996; IEA
- mtgA: is active in, IBA | located in, IDA PMID:8772200; IEA; RCA PMID:27510400
- mtlA: is active in, IBA | located in, IDA PMID:15911532; IDA PMID:15919996; IDA PMID:17309111; IDA PMID:1946374; 2 more
- mtr: is active in, IBA | located in, IDA PMID:15919996; IDA PMID:17309111; IDA PMID:7814318; IEA
- murG: located in, EXP PMID:1649817; EXP PMID:17640276; EXP PMID:8449890; IEA
- murJ: is active in, IBA | located in, IDA PMID:15919996; IDA PMID:23935042; IEA; RCA PMID:18708495
- murP: is active in, IBA | located in, IDA PMID:15919996; IEA; ISM PMID:15060041
- nagE: is active in, IBA | located in, IEA; RCA PMID:3284790
- nanT: is active in, IBA | located in, IDA PMID:15919996; IEA; ISM PMID:7592358
- nanX: is active in, IBA | located in, IDA PMID:15919996; IEA
- napC: located in, IEA; RCA PMID:27510400
- napG: located in, HDA PMID:32127419
- napH: is active in, IBA | located in, EXP PMID:14674886; IDA PMID:15919996; IEA
- narI (nitrate reductase A subunit gamma): is active in, IBA | located in, IDA PMID:12910261; IDA PMID:15919996; IDA PMID:17309111; IEA; 1 more
- narK: is active in, IBA | located in, IDA PMID:15919996; IDA PMID:17309111; IDA PMID:23665960; EXP PMID:25959928; 2 more
- narQ: is active in, IBA | located in, IDA PMID:15919996; IEA
- narU: is active in, IBA | located in, IDA PMID:15044727; IDA PMID:15919996; IDA PMID:16804183; IEA; 1 more
- narV: is active in, IBA | located in, IDA PMID:15919996; IEA
- narX: is active in, IBA | located in, IDA PMID:15919996; IEA; ISM PMID:1508040; ISM PMID:2657652
- ndh: located in, EXP PMID:10664466; EXP PMID:2679883; EXP PMID:6362717; EXP PMID:6784762; 4 more
- nepI: is active in, IBA | located in, IDA PMID:15919996; IEA
- nfrB: is active in, IBA | located in, IDA PMID:15919996; IDA PMID:2670887; IEA; ISM PMID:8226649
- nhaA: is active in, IBA | located in, IDA PMID:15919996; EXP PMID:15988517; EXP PMID:1645730; EXP PMID:19396973; 4 more
- nhaB: is active in, IBA | located in, IDA PMID:1317851; IDA PMID:15919996; IDA PMID:17309111; IEA; 1 more
- nikB: is active in, IBA | located in, IDA PMID:15919996; IEA; ISM PMID:7934931
- nikC: is active in, IBA | located in, IDA PMID:15919996; IEA; ISM PMID:7934931
- nimT: is active in, IBA | located in, IDA PMID:15919996; IEA; ISM PMID:9529885
- nirC: is active in, IBA | located in, IDA PMID:15919996; IEA
- nlpA: is active in, IBA | located in, IDA PMID:15911532; IDA PMID:17309111; IEA
- nrfC: located in, RCA PMID:8057835
- nrfD: is active in, IBA | located in, IDA PMID:15919996; IEA; RCA PMID:8057835
- nrfE: is active in, IBA | located in, IDA PMID:15919996; IEA
- nrfF: is active in, IBA | located in, RCA PMID:27510400
- nrfG: located in, RCA PMID:27510400
- nuoA: located in, IDA PMID:17309111; IDA PMID:21925501; IDA PMID:7607227; IEA
- nuoB: located in, IDA PMID:7607227; IEA
- nuoC: is active in, IBA | located in, IDA PMID:7607227; IEA
- nuoE: located in, IDA PMID:7607227
- nuoF: located in, IDA PMID:7607227
- nuoG: located in, IDA PMID:7607227; IEA
- nuoH: located in, IDA PMID:15919996; IDA PMID:17309111; IDA PMID:7607227; IEA
- nuoI: located in, IDA PMID:17309111; IDA PMID:7607227; IEA
- nuoJ: located in, IDA PMID:15919996; IDA PMID:17309111; IDA PMID:7607227; IEA
- nuoK (NADH:quinone oxidoreductase subunit K): located in, IDA PMID:15919996; IDA PMID:17309111; IDA PMID:7607227; IEA
- nuoL: located in, IDA PMID:15919996; IDA PMID:17309111; IDA PMID:7607227; IEA
- nuoM: located in, IDA PMID:15919996; IDA PMID:7607227; IEA
- nuoN: located in, IDA PMID:15919996; IDA PMID:7607227; IEA
- nupC (nucleoside:H(+) symporter NupC): is active in, IBA | located in, IDA PMID:15919996; IDA PMID:17309111; IDA PMID:8022285; IEA
- nupG: is active in, IBA | located in, IDA PMID:15919996; IDA PMID:3311747; EXP PMID:33640454; IEA; 1 more
- nupX: is active in, IBA | located in, IDA PMID:15919996; IEA
- opgB: located in, IDA PMID:15919996; IEA
- opgC: located in, IEA; ISM PMID:10368134; ISM PMID:15919996
- opgE (phosphoethanolamine transferase OpgE): is active in, IBA | located in, IEA; ISM PMID:15919996; ISM PMID:24228245
- opgH: is active in, IBA | located in, IDA PMID:17309111; IDA PMID:9352918; IEA; RCA PMID:15919996
- oppB: is active in, IBA | located in, IDA PMID:15919996; IDA PMID:17309111; IEA
- oppC (murein tripeptide ABC transporter/oligopeptide ABC transporter inner membrane subunit OppC): is active in, IBA | located in, IDA PMID:15919996; IDA PMID:17309111; IEA
- oppF: is active in, IBA | located in, IDA PMID:17309111; ISS; IEA
- ortT: located in, TAS PMID:25643179; IEA
- paeA: is active in, IBA | located in, IDA PMID:15919996; IDA PMID:17309111; IEA
- panF: is active in, IBA | located in, IDA PMID:15919996; IEA
- PBP1Balpha: located in, IDA PMID:3330753; IEA
- pbpC: located in, EXP PMID:10542235; IEA
- pdeA: is active in, IBA | located in, IDA PMID:15919996; IEA
- pdeB: is active in, IBA | located in, IDA PMID:15919996; IEA; RCA PMID:29514851
- pdeC: is active in, IBA | located in, IDA PMID:15919996; IDA PMID:29514851; IEA; RCA PMID:29514851
- pdeD: is active in, IBA | located in, IEA; RCA PMID:29514851
- pdeF: is active in, IBA | located in, IDA PMID:15919996; IEA
- pdeG: is active in, IBA | located in, IDA PMID:15919996; IEA; RCA PMID:29514851
- pdeK: is active in, IBA | located in, IDA PMID:15919996; IEA
- pdeN: is active in, IBA | located in, IDA PMID:15919996; IEA; RCA PMID:29514851
- pgaC (poly-N-acetyl-D-glucosamine synthase subunit PgaC): located in, IDA PMID:15919996; IDA PMID:23202856; IEA; RCA PMID:15090514; 1 more
- pgaD: located in, IDA PMID:15919996; IDA PMID:23202856; IEA; RCA PMID:15090514; 1 more
- pgpA: located in, IDA PMID:15919996; IDA PMID:21148555; TAS PMID:6296050; IEA; 1 more
- pgpB: is active in, IBA | located in, IDA PMID:15919996; IDA PMID:17309111; IDA PMID:18411271; IMP PMID:2846511; 1 more
- pgpC: located in, IDA PMID:21148555; IEA; RCA PMID:21148555
- pgsA: is active in, IBA | located in, IDA PMID:15919996; IDA PMID:17309111; IEA
- pheP: is active in, IBA | located in, IDA PMID:15919996; IDA PMID:17309111; IDA PMID:8626334; EXP PMID:9791098; 1 more
- phoQ: is active in, IBA | located in, IDA PMID:15919996; IEA; ISM PMID:1729240
- phoR: is active in, IBA | located in, IDA PMID:15919996; IDA PMID:2187152; IDA PMID:8391104; IEA
- PII-2: located in, EXP PMID:11847102; EXP PMID:14668330; EXP PMID:16864585; IEA
- pitA: is active in, IBA | located in, IDA PMID:15919996; IDA PMID:17309111; IDA PMID:346064; IEA; 1 more
- pitB: is active in, IBA | located in, IDA PMID:15919996; IEA; ISM PMID:11489853
- plaP: is active in, IBA | located in, IDA PMID:15919996; IEA
- plsC: is active in, IBA | located in, IDA PMID:1557036; IDA PMID:17309111; IEA; RCA PMID:27510400
- plsY: is active in, IBA | located in, IDA PMID:15919996; IEA
- pmrR: located in, IEA; RCA PMID:27510400
- pntA: is active in, IBA | located in, IDA PMID:10383409; IDA PMID:15919996; IDA PMID:17309111; IDA PMID:3891338; 3 more
- pntB: is active in, IBA | located in, IDA PMID:15911532; IDA PMID:15919996; IDA PMID:17309111; IDA PMID:3891338; 3 more
- pnuC (nicotinamide riboside transporter): is active in, IBA | located in, IDA PMID:15919996; IDA PMID:17309111; IEA; RCA PMID:15561822
- potA: is active in, IBA | located in, IDA PMID:1939142; IEA
- potB: is active in, IBA | located in, IDA PMID:15919996; IEA; ISM PMID:1939142
- potC: is active in, IBA | located in, IDA PMID:15919996; IDA PMID:17309111; IEA; ISM PMID:1939142
- potE: is active in, IBA | located in, IDA PMID:15919996; EXP PMID:9045651; IEA; ISM PMID:1939141
- potH: is active in, IBA | located in, IDA PMID:15919996; IDA PMID:8416922; IEA; ISM PMID:8416922
- potI: is active in, IBA | located in, IDA PMID:15919996; IDA PMID:8416922; IEA
- poxB: located in, EXP PMID:365232; IEA
- ppdA: located in, RCA PMID:27510400
- ppdB: located in, RCA PMID:27510400
- ppdC: located in, RCA PMID:27510400
- ppiD: located in, EXP PMID:16079137; EXP PMID:21210718; EXP PMID:9670013; IEA; 1 more
- ppk: located in, EXP PMID:1331061; IEA
- pppA: is active in, IBA | located in, IDA PMID:15919996; IEA
- pqiA: is active in, IBA | located in, IDA PMID:15919996; IDA PMID:27795327; IEA
- pqiB (intermembrane transport protein PqiB): is active in, IBA | located in, EXP PMID:28819315; IEA
- proP: is active in, IBA | located in, IDA PMID:10026245; IDA PMID:15476391; IDA PMID:15919996; IDA PMID:17309111; 2 more
- proW: located in, IDA PMID:15919996; IDA PMID:8808924; IEA
- proY: located in, IDA PMID:15919996; IDA PMID:17309111; IEA
- psd: located in, IDA PMID:368058; EXP PMID:4598120; IEA
- psiE: is active in, IBA | located in, IDA PMID:15919996; IEA
- pspB: located in, NAS PMID:27297125; IEA
- pspC: is active in, IBA | located in, IDA PMID:20595257; NAS PMID:27297125; IDA PMID:8598199; IEA
- pspD: located in, IDA PMID:12562786; IEA
- pspG: located in, IEA; RCA PMID:15485810
- pstB (phosphate ABC transporter ATP binding subunit): is active in, IBA | located in, IDA PMID:17309111; IEA
- pstC: is active in, IBA | located in, IDA PMID:15919996; TAS PMID:2896188; IEA
- psuT: is active in, IBA | located in, IDA PMID:15919996; IEA
- ptsG: is active in, IBA | located in, IDA PMID:15919996; IDA PMID:17309111; IDA PMID:8505291; IEA
- punC: is active in, IBA | located in, IDA PMID:15919996; IEA
- putA: located in, IDA PMID:12009917; IDA PMID:6321477
- putP (proline:Na(+) symporter): is active in, IBA | located in, IDA PMID:15919996; IDA PMID:17309111; EXP PMID:3007935; EXP PMID:3512540; 4 more
- puuP: is active in, IBA | located in, IDA PMID:15590624; IDA PMID:15919996; IEA
- pyrS: is active in, IBA | located in, IDA PMID:15919996; IEA
- qmcA: located in, IDA PMID:16573693; IDA PMID:17309111; IEA; RCA PMID:16573693; 1 more
- qseC: is active in, IBA | located in, IEA; RCA PMID:15919996
- rarD: is active in, IBA | located in, IDA PMID:15919996; IEA
- ravA: located in, EXP PMID:36127320; IEA
- rbbA: is active in, IBA | located in, IDA PMID:15919996
- rbsC: is active in, IBA | located in, IDA PMID:15919996; IDA PMID:9922273; IEA
- rclC: is active in, IBA | located in, IDA PMID:15919996; IEA
- rcnA (Ni(2(+))/Co(2(+)) exporter): is active in, IBA | located in, IDA PMID:15919996; IEA; ISM PMID:15805538
- rcsC: is active in, IBA | located in, IDA PMID:17309111; IDA PMID:2404948; IEA; RCA PMID:15919996; 1 more
- rcsD: is active in, IBA | located in, IDA PMID:11309126; IDA PMID:17309111; IEA
- rfbX: is active in, IBA | located in, IDA PMID:17309111; IEA; RCA PMID:15919996; ISM PMID:9274022
- rhaT: located in, IDA PMID:15919996; EXP PMID:2283027; IDA PMID:8262918; IEA
- rhtA: is active in, IBA | located in, IDA PMID:15919996; IEA; ISM PMID:12648727
- rhtB: is active in, IBA | located in, IDA PMID:15919996; IEA; ISM PMID:10386596
- rhtC: is active in, IBA | located in, IEA; ISM PMID:10322417; RCA PMID:15919996
- rmuC: located in, RCA PMID:27510400
- rne: located in, EXP PMID:11134527; EXP PMID:22509045; IEA
- rng: located in, EXP PMID:22509045; IEA
- rodZ: is active in, IBA | located in, IDA PMID:19008860; NAS PMID:31915748; IEA; ISM PMID:19078962; 1 more
- rpoE (RNA polymerase sigma factor RpoE): located in, IDA PMID:9159522
- rpoH: located in, IDA PMID:24358019
- rseA: located in, IDA PMID:9159522; EXP PMID:9159523; IEA; RCA PMID:27510400 | part of, IDA PMID:12183369
- rseB: located in, IDA PMID:9159522
- rseC: is active in, IBA | located in, IDA PMID:15919996; IEA
- rseP: located in, IDA PMID:11689431; IDA PMID:15919996; IDA PMID:17309111; IEA
- rstB: is active in, IBA | located in, IDA PMID:15919996; IEA
- rsxA: is active in, IBA | located in, IDA PMID:10411911; IDA PMID:15919996; IEA
- rsxB: located in, IEA; RCA PMID:27510400
- rsxD: is active in, IBA | located in, IDA PMID:15919996; IEA
- rsxE: is active in, IBA | located in, EXP PMID:10411911; IDA PMID:15919996; IEA
- rsxG: is active in, IBA | located in, HDA PMID:32127419; IEA
- rutG (pyrimidine:H(+) symporter): is active in, IBA | located in, IDA PMID:29437264; IEA; RCA PMID:15919996
- safA: located in, IDA PMID:17998538; IEA
- sanA: is active in, IBA | located in, IEA; RCA PMID:27510400; RCA PMID:8550448
- sapB: is active in, IBA | located in, IDA PMID:15919996; IEA; RCA PMID:9593292
- sapC: is active in, IBA | located in, IDA PMID:15919996; IEA; RCA PMID:9593292
- satP: is active in, IBA | located in, IDA PMID:15919996; IEA; RCA PMID:16120447
- sbmA: located in, IDA PMID:15919996; IDA PMID:24078610; IEA; RCA PMID:8183941
- sdaC: is active in, IBA | located in, IEA; ISM PMID:15919996; ISM PMID:8026499
- sdhA: is active in, IBA | located in, EXP PMID:12560550; IDA PMID:16079137; IEA
- sdhC: is active in, IBA | located in, IDA PMID:15919996; IDA PMID:17309111; IEA
- sdhD: is active in, IBA | located in, IDA PMID:15919996; IDA PMID:17309111; IEA
- secA (protein translocation ATPase): is active in, IBA | located in, IDA PMID:1837021; IEA
- secD: is active in, IBA | located in, IDA PMID:15919996; IDA PMID:17309111; IEA
- secE: is active in, IBA | located in, IDA PMID:15919996; IDA PMID:17309111; IDA PMID:2673920; IMP PMID:2673920; 1 more
- secF: is active in, IBA | located in, IDA PMID:15919996; IDA PMID:17309111; IEA
- secG (Sec translocon subunit SecG): is active in, IBA | located in, IDA PMID:7650029; IDA PMID:8253068; IEA
- secY: is active in, IBA | located in, IDA PMID:15919996; IDA PMID:17309111; TAS PMID:2202723; IDA PMID:2538820; 3 more | part of, IDA PMID:2538820
- setA: is active in, IBA | located in, IDA PMID:15919996; IEA; ISM PMID:10209755
- setB: is active in, IBA | located in, IDA PMID:15919996; IEA
- setC: is active in, IBA | located in, IDA PMID:15919996; IEA
- sgcC: is active in, IBA | located in, IDA PMID:15919996; IEA
- shiA: is active in, IBA | located in, IDA PMID:15919996; IEA
- shoB: located in, RCA PMID:27510400
- sieB: located in, IDA PMID:15919996; IEA
- sohB: is active in, IBA | located in, IDA PMID:15911532; IDA PMID:15919996; IDA PMID:17309111; IEA; 1 more
- sppA: located in, IDA PMID:15911532; IDA PMID:17309111; IDA PMID:3522590; IEA
- srlA: located in, IEA; RCA PMID:8875915
- srlE: is active in, IBA | located in, IDA PMID:15919996; IEA; RCA PMID:8875915
- sstT: is active in, IBA | located in, IDA PMID:15919996; IEA
- ssuC: is active in, IBA | located in, IEA; ISM PMID:11867724
- tamA: located in, IDA PMID:22466966
- tamB: is active in, IBA | located in, IDA PMID:22466966; IEA
- tap: is active in, IBA | located in, IDA PMID:15919996; IDA PMID:17309111; IEA; RCA PMID:6305515
- tar: is active in, IBA | located in, IMP PMID:15916610; IDA PMID:1660136; IDA PMID:18931127; IDA PMID:334749; 3 more
- tatA: located in, IDA PMID:11591389; NAS PMID:29358647; IEA; ISO PMID:9649434
- tatB: located in, IDA PMID:11591389; NAS PMID:29358647; IEA; ISM PMID:9649434
- tatC: located in, IDA PMID:11591389; IDA PMID:15919996; IDA PMID:17309111; NAS PMID:29358647; 2 more
- tatE: located in, IDA PMID:17309111; NAS PMID:29358647; IEA; ISO PMID:9649434
- tauC: is active in, IBA | located in, IDA PMID:15919996; IEA; ISM PMID:8808933
- tcyL: is active in, IBA | located in, IDA PMID:15919996; IDA PMID:17309111; IEA; RCA PMID:11421275
- tcyN: is active in, IBA | located in, IDA PMID:17309111; IEA
- tcyP: is active in, IBA | located in, IDA PMID:15919996; IDA PMID:17309111; IEA
- tdcC: is active in, IBA | located in, IDA PMID:15919996; IDA PMID:17309111; EXP PMID:2115866; IEA
- tehA: is active in, IBA | located in, IDA PMID:15919996; IEA; RCA PMID:9021204
- thiP: is active in, IBA | located in, IDA PMID:15919996; IEA; RCA PMID:9535878
- thrP: is active in, IBA | located in, IEA; ISM PMID:15919996
- tisB: located in, IDA PMID:18761622; EXP PMID:24513967; IEA
- tnaB: is active in, IBA | located in, IDA PMID:15919996; IEA
- tolA (Tol-Pal system protein TolA): located in, IDA PMID:2068069; IDA PMID:2687247; IEA; ISM PMID:2687247
- tolQ: is active in, IBA | located in, IDA PMID:15919996; IDA PMID:17309111; IDA PMID:8300535; IDA PMID:8331075; 1 more
- tolR: is active in, IBA | located in, IDA PMID:8331075; IDA PMID:8376353; IEA
- tonB: located in, IDA PMID:2839513; IEA
- torC (cytochrome c menaquinol dehydrogenase TorC): located in, IEA; RCA PMID:27510400
- torS: is active in, IBA | located in, IDA PMID:15919996; IEA
- torY: located in, IEA; ISM PMID:11004177
- tqsA: is active in, IBA | located in, IEA; ISM PMID:15919996
- treB: is active in, IBA | located in, IDA PMID:15919996; IDA PMID:2160944; IEA; RCA PMID:7608078
- trg: is active in, IBA | located in, IMP PMID:15916610; IDA PMID:15919996; IDA PMID:17309111; IDA PMID:7007323; 2 more
- trhA: located in, IDA PMID:15919996; IEA; ISM PMID:15919996
- trkG: is active in, IBA | located in, IDA PMID:15919996; IDA PMID:2022616; IEA; ISM PMID:2022616
- trkH: is active in, IBA | located in, IDA PMID:15919996; IEA; ISM PMID:7896723
- tsgA: is active in, IBA | located in, IDA PMID:15044727; IDA PMID:15919996; IEA; RCA PMID:15044727
- tsr: is active in, IBA | located in, IMP PMID:18931127; IEA
- tsuA: is active in, IBA | located in, IDA PMID:15919996; IEA
- ttdT: is active in, IBA | located in, IDA PMID:15919996; IDA PMID:17309111; IEA
- tyrP: is active in, IBA | located in, IDA PMID:15919996; EXP PMID:6090409; IEA
- uacT: is active in, IBA | located in, IDA PMID:15919996; IDA PMID:22437829; IEA
- ubiA: is active in, IBA | located in, IDA PMID:15919996; EXP PMID:4552989; EXP PMID:8155731; IEA
- ubiB: located in, IDA PMID:15919996; IEA
- ugpA: located in, IDA PMID:15919996; IEA; RCA PMID:3062310
- ugpE: located in, IDA PMID:15919996; IEA; RCA PMID:3062310
- uhpB: is active in, IBA | located in, IEP PMID:1569007; IDA PMID:15919996; IEA
- uhpC: is active in, IBA | located in, IDA PMID:1569007; IDA PMID:15919996; IEA

Identifier: GO:0005886
Synonyms: cell membrane; cellular membrane; cytoplasmic membrane; plasmalemma
Parent terms: is a membrane; part of cell periphery
Child terms with annotated genes: external side of plasma membrane (17); cytoplasmic side of plasma membrane (22); extrinsic component of plasma membrane (5); plasma membrane protein complex (213)
